Organism: Homo sapiens
Source: DisGeNET, curated associations
Class: Disease or Syndrome

Associated genes (4):
- ATP1A3 (ATPase Na+/K+ transporting subunit alpha 3): score 0.90; CTD, GENOMICS_ENGLAND, ORPHANET; 3 papers
- ATP1A2 (ATPase Na+/K+ transporting subunit alpha 2): score 0.54; CTD, ORPHANET; 1 papers
- SLC1A3 (solute carrier family 1 member 3): score 0.33; ORPHANET; 0 papers
- CACNA1A (calcium voltage-gated channel subunit alpha1 A): score 0.31; ORPHANET; 1 papers

Disease: Alternating hemiplegia of childhood
UMLS: C0338488
